Organism: Homo sapiens
Source: Enrichr library Rummagene signatures
Set type: gene sets mined from supplementary tables of open-access papers
Resource: https://rummagene.com/

Labelled up (216):
PACC1 KCNS3 VGF TMEM185B CDH6 ALG8 ALK MAG AASS MUC3A ORMDL2 GPD1 DCBLD2 RYBP ERAP1 AHR IGFL2 DMRT2 CPB1 CYB561D1 RPL22L1 RRAS2 GSTT2B ACP1 TNFRSF12A
GBP3 SYNGR1 ALDH1A3 RRP15 FABP5P3 LRRFIP2 SLC35D2 CD47 SLC26A6 PCDHGB7 CAV2 SERINC2 PBX3 FCMR TMEM37 FAM89A COL22A1 INHBA TP53 NKX6-1 PDPN ITPKB GALR1 RNF128 ADAM9
DDI2 MMP19 DCAF13 CEP162 KLK6 AZGP1 CAPZA1 GNG8 KRT77 SLC50A1 FABP5 EFHB HMG20B RAB38 CITED1 CA2 MPIG6B ADAMTS18 ADAM19 CYP51A1 CMTM3 FGF19 HACD1 ELF1 SEMA3C
CD9 DUSP21 ANXA2 ATP6V0B SVIL PCSK6 RFWD3 TFPI2 IGFL4 STRADB SYNE3 NKX2-2 TICRR SERPINE1 PBX4 WNT1 BAZ1A ATF3 MUC3B MPC1 TIMP2 TNK2 GBP1 AGRN SERPINB8
CRYAA GNG7 VLDLR LRRC15 GPAT3 LY96 GATAD1 VEZF1 CCNE2 GBP2 POSTN GLIS2 PCDHB2 CMTM7 CTSC PTHLH ANKS1B SH3D19 MYOZ2 ATXN2L PDE4B SLC7A14 IL1A COMMD3 CENPQ
NPC2 LLGL1 LRATD2 CYB5R2 SH3RF2 PFN1 GRIK2 BCHE CCL2 BACE2 STK31 MDK ROBO1 MYO5B BOLA2 CDC42SE1 LCTL UGT2A1 DDR1 PRUNE2 CROT HAS2 FCRLA NAALADL2 PLB1
SHANK2 KLF3 ADAMTS4 TTC13 DHRS1 IGFL3 RASGEF1B GJB3 WTAP FBXO31 CCDC54 SLC17A9 EMILIN2 CNDP1 CYP19A1 LHFPL3 PTPN13 DKK1 TSGA10 CFAP100 TDP1 GOLGA4 CXADR UNC5B OIP5
KIAA0825 AMPD3 APPL2 DMBT1 NKX6-2 PGAP1 GSTT2 RHBDF1 NAIF1 TIMP1 FOLH1B DUSP15 CD44 COPZ2 CACNA1S TXN RBP7 ANXA2P2 ATP6V0A2 BOLA2B DHH ISG20 TPCN2 NRP2 ERBIN
ZBTB44 HSD17B3 SPRY4 FOLH1 SLITRK6 EPCAM GNG12 BCAT1 SLC4A2 SH3BP5 CRYBA1 NGFR DUSP10 STC1 PLAUR SH3PXD2B

Gene list: PMC4267785-pone.0114739.s001.xlsx-FDR 1 up-Unnamed 2
Study: PMC4267785
